GO term: positive regulation of establishment of endothelial barrier
Species: Homo sapiens
Database: Gene Ontology annotations
Description: Any process that activates or increases the frequency, rate or extent of establishment of endothelial barrier.
Identifier: GO:1903142
Synonyms: up regulation of establishment of endothelial barrier; up-regulation of establishment of endothelial barrier; upregulation of establishment of endothelial barrier
Parent terms: is a positive regulation of endothelial cell development; is a regulation of establishment of endothelial barrier
Regulates: positively regulates establishment of endothelial barrier
Aspect: biological process
Evidence codes: IBA biological aspect of ancestor; IDA direct assay; IMP mutant phenotype

Genes annotated directly (6):
- F11R (F11 receptor): involved in, IMP PMID:26985018
- S1PR2 (sphingosine-1-phosphate receptor 2): involved in, IMP (occurs in endothelial cell; occurs in endothelial cell) PMID:24851274
- CDH5 (cadherin 5): involved in, IMP (occurs in endothelial cell of umbilical vein) PMID:23288152
- CLDN5 (claudin 5): involved in, IMP (occurs in microvascular endothelial cell) PMID:23288152
- PROC (protein C, inactivator of coagulation factors Va and VIIIa): involved in, IMP PMID:25651845
- ADD1 (adducin 1): involved in, IDA PMID:25978380; IBA
